Organism: Homo sapiens
Source: Probes & Drugs

Targets (11):
- AAK1 (AP2 associated kinase 1): inhibitor; biochemical pActivity 6.09
- CLK1 (CDC like kinase 1): inhibitor; biochemical pActivity 5.99
- CLK4 (CDC like kinase 4): inhibitor; biochemical pActivity 6.22
- CSNK2A1 (casein kinase 2 alpha 1): inhibitor; biochemical pActivity 6.07
- CSNK2A2 (casein kinase 2 alpha 2): inhibitor; biochemical pActivity 6.06
- CSNK2A3 (casein kinase 2 alpha 3): inhibitor; biochemical pActivity 6.07
- DYRK1A (dual specificity tyrosine phosphorylation regulated kinase 1A): inhibitor; biochemical pActivity 6.05
- ERCC2 (ERCC excision repair 2, TFIIH core complex helicase subunit): inhibitor; biochemical pActivity 5.73
- GAK (cyclin G associated kinase): inhibitor; biochemical pActivity 5.86
- GSK3A (glycogen synthase kinase 3 alpha): inhibitor; biochemical pActivity 5.86
- IRAK4 (interleukin 1 receptor associated kinase 4): inhibitor; biochemical pActivity 5.71

Compound: RO4874953-001
